# hypotrichosis 5

Organism: Homo sapiens
Source: Alliance of Genome Resources disease annotations
Evidence codes: IAGP association of genotype and phenotype

A hypotrichosis that has material basis in a mutation on chromosome 1p21.1-q21.3.

Associated genes (1):
- EPS8L3 (EPS8 signaling adaptor L3): implicated, IAGP

Identifier: DOID:0110702
Synonyms: EPS8L3-RELATED CONDITION; HYPT5; Marie Unna hereditary hypotrichosis 2; MUHH2
Parent terms: is a autosomal dominant disease; is a hypotrichosis
